rhinitis
Homo sapiens, Harmonizome dataset GeneRIF Biological Term Annotations

A upper respiratory infectious disease which involves irritation and inflammation of the mucous membrane of the nose due to viruses, bacteria or irritants. The inflammation results in generation of excessive amounts of mucus leading to runny nose, as well as nasal congestion and post-nasal drip. (Human Disease Ontology, DOID_4483)

Set type: biological term
Association: gene-biological term associations from literature-supported statements describing functions of genes
Measurement: association by literature curation

Genes (156):
ADAM33, ADAM8, ADIPOQ, ADM, APOA4, AQP5, BCL2, BDKRB1, CALCA, CCL11, CCL22, CCL24, CCL26, CCL5, CCR3, CD14, CD19, CD28, CD4, CD40, CD40LG, CD69, CD86, CFD, CLC,
CLCA1, CLDN1, CTLA4, CX3CL1, CX3CR1, CXCL8, CYP2D6, CYSLTR1, DEFB1, DEFB103B, DEFB4A, EDN1, EGFR, EPX, ERBB2, ERBB3, ERBB4, F2RL1, FCER1A, FCER2, FCGR1A, FCGR2A, FLG, FN1, FOXJ1,
FOXP3, GATA3, GJB2, HAVCR1, HAVCR2, HDC, HIF1A, HLA-A, HLA-B, HLA-C, HLA-DQB1, HLA-G, HMOX1, HP, HRH1, HRH4, ICAM1, ICOS, IFNG, IFNLR1, IL10, IL12A, IL12B, IL13, IL13RA1,
IL17A, IL17F, IL17RB, IL18, IL23A, IL23R, IL2RA, IL31, IL31RA, IL33, IL4, IL4R, IL5, IL6, IL9, IRAK4, IRF4, ITK, JUN, KCNE4, LEP, LEPQTL1, MAPK1, MBL2, MIR21,
MMP9, MRPL4, MUC5AC, NFKB1, NGF, NLRP3, NOD1, NOD2, NOS1, NOS2, NOX1, NOX4, ORMDL3, PON1, POSTN, PRKCA, RELA, RETN, RNASE3, RORC, S100A7, SCGB1A1, SEMA3A, SERPINE1, SFTPA1,
SFTPA2, SFTPD, SLC26A4, SOCS1, SOCS3, SOD1, TAC1, TAP1, TAP2, TBX21, TGFB1, TGFBR2, TIMP1, TLR10, TLR2, TLR3, TLR4, TLR6, TLR7, TLR8, TNF, TNFRSF4, TRPV1, TSLP, UCN,
VCAM1, VEGFA, VIP, VIPR1, VIPR2, ZAP70
